Organism: Homo sapiens
Source: ChIP-Atlas target genes
Method: ChIP-seq peaks within 1 kb of the transcription start site, averaged over public experiments; at most 1,000 genes are listed

Genes ranked by mean peak score (467):
SPATC1L, SLC25A25, NAIF1, RGPD2, RGPD1, LRCH4, FBXO24, DNM2, RAB5B, SP2, ZSWIM3, ACOT8, TOM1L2, DRC3, OSBP, RFX1, EVI5L, ZNF687, ATP5F1B, CIC, ALKBH7, NLK, SP1, ANKHD1-EIF4EBP3, ANKHD1,
KHSRP, HNRNPC, MAF1, DCAF7, PABPN1, SPAG7, GPR108, ABHD2, MTRNR2L9, RNF5, AGPAT1, EIF2AK3, MTRNR2L2, STIP1, FLAD1, TOM1, H2AZ2, KAT6B, MTRNR2L8, RAB11B, TMEM60, PHTF2, HBP1, STT3A, TCERG1,
PWWP2A, HNRNPL, FRYL, TMEM160, CAMTA1, TEPSIN, NDUFAF8, AK2, ZNF654, CGGBP1, CENPA, FBH1, ANKRD16, GATAD2A, TBC1D10B, MYL11, CYTH2, NFATC2IP, PRMT1, STX5, TRAF2, KDM4B, ENSA, CCDC61, NFE2L1,
DCTN4, ZBTB3, MPV17L2, JUP, GLRX5, MTRNR2L10, G3BP1, DCAF15, SPSB3, MTRNR2L6, PRKACA, BPGM, TMEM205, CCDC159, SLC25A42, PPM1B, HDGFL2, MTOR, PODNL1, MACO1, IFT27, DCUN1D4, ZNF564, EIF4A1, TOMM40,
ZFYVE21, XRCC3, KMT5C, KCTD2, ATP5PD, TUBB4B, ELMO2, CNOT3, LENG1, HACL1, BTD, PAIP2B, TCF3, ZSWIM4, UBP1, ISOC2, NEMP1, NF2, SIN3A, PROSER3, HSPB6, ZNF77, ANP32E, ACTR1A, SLC25A28,
MTMR12, ZNF143, RBM15, DAPK3, GBF1, COPZ1, MTRNR2L1, NUMB, C22orf39, KAT7, RPL18A, NDUFS8, C5orf34, SRGAP2, RUMY1, KATNB1, CYB5A, TPCN1, DRC10, ZNF44, ATP5MC1, PRADC1, CCT7, DNAJB5, ZSCAN20,
NGDN, ABCB8, INPP5B, DDOST, WBP1L, VCP, ZBTB5, ANAPC15, LOC101927572, ALKBH6, TDRKH, GTF3C5, TMEM53, ATG9A, ARMH1, ANKZF1, NRL, DCAF11, OPA3, RAB3A, SARNP, ORMDL2, NFIA, ZMYM5, ANKRD39,
RUMY3, OGFOD1, NUDT21, TNRC6B, ZNF574, MSANTD4, MRTFA, ITFG2, CANX, BCAS3, SWSAP1, RBM42, AP2A1, PXMP4, GATAD2B, ZMYM2, AKTIP, HNRNPUL1, SRGAP2B, RUMY4, RAB39A, CEP131, MAP3K3, KCNJ15, SKA2,
PRR11, PAF1, ZRANB3, YIF1A, R3HDM1, JPT2, FRMD5, ZNF724, MAGI3, GRK6, SRGAP2C, RUMY2, ACAP2, MSMO1, HIBADH, GNA12, PPP1R3F, TOP2A, ZNF595, SPTLC2, COQ8A, PTBP1, CHCHD3, ARL17B, ARL17A,
IP6K1, PDXP, PANK2, GET3, ZNF141, HNRNPA1, CBX5, C9orf85, ABHD17B, RAB40C, SNRNP25, POLR3K, DOLPP1, MON1B, MTMR4, USF3, PPP6R3, SHC1, CKS1B, GOLPH3L, ATP5IF1, WDR74, SPC24, MRPS23, WBP11,
PPP2R5A, C12orf60, RAB4B, CDR2, DGCR8, MRPS15, JPT1, SFPQ, ZNF91, TCF19, CCHCR1, STK11, ANKRD54, GPR180, TYW1B, WBP1, SLX1B, SLX1A, BOLA2B, BOLA2, RBM48, PEX1, KCNAB2, ZNF691, TMEM38A,
SMIM7, SDF2L1, PDCD11, ATP5MK, ZNF443, TTLL5, ERG28, ASF1B, BOLA2-SMG1P6, TMX2, MED19, SIVA1, OGDH, MIIP, ZNF555, MVK, ZNF718, ING1, FAM76A, ARRDC4, HYCC1, SLC2A8, DDX49, COPE, LCA5,
DDX39A, AMBRA1, DNAL4, LRRC45, CENPX, SNRPB2, PCYOX1L, EMC9, STPG1, NIPAL3, ZSWIM1, TPRN, NUDT2, KIF24, ZNF875, DIAPH3, PPP2R1A, LMBR1L, RPL22, DNAJB4, SCAI, RBM4, PSMD3, DERL3, NR2C2,
NUDC, AKT1S1, HMGCS1, LIN37, FAM161A, PRRC2B, RAB8A, TRIM45, ZNF775, FAM117A, UBE2C, FAM220A, ZBTB4, POLR2A, ZCCHC17, SNRNP40, SNRPA, ACTMAP, SEC22C, NKTR, GOLGB1, BABAM1, UVRAG, INIP, HDAC4,
VPS72, ZBTB18, CEP68, HSPA5, COPS4, SARS2, MRPS12, ATP7B, ALG11, RFWD3, RPS15A, LAMTOR4, SSNA1, ANAPC2, TANGO2, ARVCF, PALB2, DCTN5, STOM, MRPL28, DPH2, WDCP, ZSCAN31, VBP1, DROSHA,
C5orf22, YJU2, PGP, SAP30L, FBXO8, CEP44, CDK5RAP3, ATF7-NPFF, ATF7, COPS7B, NXT1, PACSIN2, ZBTB20, SNX18, KANSL1, DYNC2I1, OSBPL2, ACTL6A, SHKBP1, RHPN1, SETD3, DPH1, CCNK, KLHDC10, MLH1,
EPM2AIP1, YIPF2, TIMM29, RSPRY1, PSME3IP1, ZNF776, ZNHIT3, PET117, KAT14, RFX2, RAD54L, CHLSN, MANF, IKZF4, CNOT1, PCF11, MXD1, ADRM1, RBSN, MLLT1, CCDC137, TPRG1L, ATP6AP2, ZNF493, VPS4B,
TXNDC16, MRPL37, GPR137C, CYB5R5, DHCR7, STAT3, AP3M2, OS9, GTPBP6, PSMA1, NFYC, C12orf57, YBX1, PIN1, TICRR, TAOK3, SMG8, LINC02210-CRHR1, ZNF407, GTPBP1, U2SURP, RPLP0, MYH10, TMEM167B, ZNF17,
TESK2, CCDC59, TRAPPC6A, BLOC1S3, ZNF138, KHDC4, FBXW5, C8G, POLRMT, TRAFD1, GINS2, TIMM44, LTN1, SP3, ACYP1, ITSN1, CRYZL1

Factor: CEBPZ (CCAAT enhancer binding protein zeta)
